# acrosomal membrane

Organism: Mus musculus
Source: miEAA, miRPathDB GO Cellular component mature

microRNAs (1):
mmu-miR-3093-3p
